Organism: Homo sapiens
Source: DSigDB
Evidence: text mining of abstracts

Genes named with it (1):
- PR@: PMID 24580484, 23388699, 24663792, 24181387, 23240429, 21330538

Compound: PRASEODYMIUM
